# central precocious puberty 2

Organism: Caenorhabditis elegans
Source: Alliance of Genome Resources disease annotations
Evidence codes: IEA electronic annotation

A central precocious puberty that has material basis in heterozygous mutation on the paternal allele of the MKRN3 gene on chromosome 15q11.2.

Associated genes (1):
- lep-2 (E3 ubiquitin-protein ligase makorin): implicated via orthology, IEA based on MKRN3 (Hsa), Mkrn3 (Mmu)

Identifier: DOID:0112309
Synonyms: CPPB2; MKRN3-RELATED CONDITION; MKRN3-RELATED DISORDERS
Parent terms: is a autosomal dominant disease; is a central precocious puberty
